# lysophospholipid acyltransferase activity

Organism: Caenorhabditis elegans
Source: Gene Ontology annotations
Aspect: molecular function
Evidence codes: IBA biological aspect of ancestor; IMP mutant phenotype

Catalysis of the transfer of acyl groups from an acyl-CoA to a lysophospholipid.

Genes annotated directly (2):
- mboa-7 (Membrane-bound acylglycerophosphatidylinositol O-acyltransferase mboa-7): enables, IMP PMID:22862955; IBA
- mboa-6 (Lysophospholipid acyltransferase 5): enables, IBA

Further genes annotated to more specific terms (6):
abhd-5.1, abhd-5.2, acl-1, acl-12, acl-2, lid-1

Identifier: GO:0071617
Parent terms: is a acyltransferase activity, transferring groups other than amino-acyl groups
Child terms with annotated genes: lysophosphatidic acid acyltransferase activity (6)
